GO term: cell cycle G1/S phase transition
Species: Gallus gallus
Database: Gene Ontology annotations
Description: The cell cycle process by which a cell in G1 phase commits to S phase.
Identifier: GO:0044843
Parent terms: is a cell cycle phase transition
Child terms with annotated genes: G1/S transition of mitotic cell cycle (34)
Aspect: biological process
Evidence codes: IEA electronic annotation; ISS sequence or structural similarity

Genes annotated directly (3):
- NPAT (nuclear protein, coactivator of histone transcription): involved in, IEA
- CCNA2 (cyclin A2): involved in, IEA; ISS
- HINFP (histone H4 transcription factor): involved in, IEA

Further genes annotated to more specific terms (32):
- A0A8V0Z9W4
- ACVR1B (activin A receptor type 1B)
- ATVR1 (serine/threonine-protein kinase receptor)
- CCNA1 (cyclin A1)
- CCNB1 (cyclin B1)
- CCNB3 (cyclin B3)
- CCND1 (cyclin D1)
- CCND2 (cyclin D2)
- CCND3 (cyclin D3)
- CCNE1 (cyclin E1)
- CCNF (cyclin F)
- CCNG1 (cyclin G1)
- CCNI (cyclin I)
- CCNI2 (cyclin I family member 2)
- CCNJ (cyclin J)
- CCNJL (cyclin J-like)
- CCNO (cyclin O)
- CDKN1B (cyclin dependent kinase inhibitor 1B)
- E2F3 (E2F transcription factor 3)
- FBXO43 (F-box protein 43)
- GPR132 (G protein-coupled receptor 132)
- LATS1 (large tumor suppressor kinase 1)
- LATS2 (large tumor suppressor kinase 2)
- MYC (v-myc avian myelocytomatosis viral oncogene homolog)
- PLK2 (polo like kinase 2)
- PLK3 (polo like kinase 3)
- POLE (DNA polymerase epsilon, catalytic subunit)
- RCC1 (regulator of chromosome condensation 1)
- RPS6KB1 (ribosomal protein S6 kinase B1)
- SKP2 (S-phase kinase associated protein 2)
- TRIM71 (tripartite motif containing 71)
- USP37 (ubiquitin specific peptidase 37)
